Organism: Homo sapiens
Source: miEAA, miRTarBase mature

microRNAs (1):
- hsa-miR-425-5p

microRNA set: INPP5E
